Organism: Sus scrofa
Source: Gene Ontology annotations
Aspect: biological process
Evidence codes: IBA biological aspect of ancestor; IEA electronic annotation

Genes annotated directly (3):
- SDE2 (SDE2 telomere maintenance homolog): involved in, IEA
- BMS1 (BMS1 ribosome biogenesis factor): involved in, IBA
- TSR1 (TSR1 ribosome maturation factor): involved in, IBA

Further genes annotated to more specific terms (18):
A0A286ZYG1, A0A287B0X4, ABT1, BOP1, FCF1, KRI1, NOC4L, NOL9, NOP9, PDCD11, POP1, RPS21, RRP9, RRS1, TBL3, UTP18, UTP20, UTP23

GO term: endonucleolytic cleavage of tricistronic rRNA transcript (SSU-rRNA, 5.8S rRNA, LSU-rRNA)
Endonucleolytic cleavage of a pre-rRNA molecule originally produced as a tricistronic rRNA transcript that contains the Small SubUnit (SSU) rRNA, the 5.8S rRNA, and the Large SubUnit (LSU) rRNA, in that order, from 5' to 3' along the primary transcript. Primary ribosomal RNA transcripts with three genes, in this order, are produced in the nuclei of many eukaryotic species, including S. cerevisiae.
Identifier: GO:0000479
Parent terms: is a rRNA processing
Child terms with annotated genes: endonucleolytic cleavage in ITS1 to separate SSU-rRNA from 5.8S rRNA and LSU-rRNA from tricistronic rRNA transcript (SSU-rRNA, 5.8S rRNA, LSU-rRNA) (8); cleavage in ITS2 between 5.8S rRNA and LSU-rRNA of tricistronic rRNA transcript (SSU-rRNA, 5.8S rRNA, LSU-rRNA) (4); endonucleolytic cleavage to generate mature 3'-end of SSU-rRNA from (SSU-rRNA, 5.8S rRNA, LSU-rRNA) (1); endonucleolytic cleavage to generate mature 5'-end of SSU-rRNA from (SSU-rRNA, 5.8S rRNA, LSU-rRNA) (5); endonucleolytic cleavage in 5'-ETS of tricistronic rRNA transcript (SSU-rRNA, 5.8S rRNA, LSU-rRNA) (7)
